Gene list: mir126
Organism: Homo sapiens
Source: Harmonizome dataset GeneRIF Biological Term Annotations
Set type: biological term
Association: gene-biological term associations from literature-supported statements describing functions of genes
Measurement: association by literature curation

Genes (45):
ADAM9, ADGRE5, ADM, CRK, CTNNB1, CXCR4, EGFL7, ETS1, ETS2, HOXA9, IRF1, IRS1, KLF2, LRP6, MIR100, MIR10A, MIR125B1, MIR126, MIR130A, MIR146A, MIR181A1, MIR181B1, MIR200C, MIR20B, MIR21,
MIR210, MIR335, MIR365A, MIR508, MIR9-2, MIRLET7B, MSLN, NFKBIA, PIK3R2, PLK2, RHOA, RHOU, ROCK1, ROCK2, SIRT1, SLC7A5, SOX2, SPRED1, VCAM1, VEGFA
